# Thiamine-1 iModulon

Organism: Escherichia coli K-12 MG1655
Source: iModulonDB, dataset precise815
Method: independent component analysis of an RNA expression compendium
Expression variance explained: 0.54%

Member genes:
- thiB (b0068): thiamine ABC transporter periplasmic binding protein [Inorganic ion transport and metabolism]
- thiD (b2103): bifunctional hydroxymethylpyrimidine kinase/phosphomethylpyrimidine kinase [Coenzyme transport and metabolism]
- thiM (b2104): hydroxyethylthiazole kinase [Nucleotide transport and metabolism]
- thiH (b3990): 2-iminoacetate synthase [Coenzyme transport and metabolism]
- thiG (b3991): 1-deoxy-D-xylulose 5-phosphate:thiol sulfurtransferase [Coenzyme transport and metabolism]
- thiS (b4407): sulfur carrier protein ThiS [Coenzyme transport and metabolism]
- thiF (b3992): ThiS adenylyltransferase [Coenzyme transport and metabolism]
- thiE (b3993): thiamine phosphate synthase [Coenzyme transport and metabolism]
- thiC (b3994): phosphomethylpyrimidine synthase [Coenzyme transport and metabolism]

Regulator: Thiamine diphosphate
Category: Cofactor Metabolism
Overlap with the known regulon: precision 89%, recall 100%
